# histone methacryllysine demethacrylase activity

Organism: Homo sapiens
Source: Gene Ontology annotations
Aspect: molecular function
Evidence codes: IDA direct assay

Catalysis of the reaction: N6-methacrylyl-L-lysyl-[histone] + H2O = 2-methylprop-2-enoate + L-lysyl-[histone].

Genes annotated directly (1):
- SIRT2 (sirtuin 2): enables, IDA PMID:34961760

Identifier: GO:0140219
Parent terms: is a histone modifying activity
